TREM2 KO Mouse - b.4mhip - Top50 Up-Regulated Genes in WT
Homo sapiens, Enrichr library Enrichr Users Contributed Lists 2020

Set type: gene lists contributed by users
Resource: https://maayanlab.cloud/Enrichr

Genes (51):
HNRNPCL2 PAQR8 PDIA4 BANP SBK1 GJB6 TREM2 GPR17 TNFRSF25 PDIA6 CDKN1A HSPA5 FABP7 GPT2 CCDC117 SLC5A3 FKBP4 ADAMTS2 FAM107A DNAJB1 HNRNPCL4 CALR SDF2L1 THBS4 CFP
INHBA FOSB HSPA8 GRM4 HSPB1 MFSD2A KLF4 GPR3 FOSL2 MED20 NFIL3 MANF HNRNPCL1 CRELD2 HSPH1 SLC39A2 DOK3 STIP1 HNRNPC MTMR4 XBP1 HS3ST2 CBFA2T3 ZBTB40 P4HA1
RIMS4
